Phosphatase complex
Homo sapiens, Enrichr library Jensen COMPARTMENTS

Set type: proteins located in a subcellular compartment
Resource: http://compartments.jensenlab.org/

Genes (40):
PPP1R2, PPP2R2C, PPP1CC, PPP2R1A, PPP1R15B, PPP2R3B, PPP3CB, PPP4R4, WDR82, PPP2CA, PPP3R1, SHOC2, PTPA, PPP1CB, PPP1R11, PPP2R5C, PPP4C, CTDNEP1, PPP3CA, PPP1R12A, PPP4R2, PPP2R5A, NCK1, CNEP1R1, CYCS,
PPP4R1, PPP1R3B, PPP2R2B, PPP2R5D, PPP2R2A, PPP2R3A, PPP1CA, TOX4, PPP1R15A, PPP2R5E, ITPR1, PPP1R10, PPP4R3B, PPP2CB, PPP2R5B
